Organism: Homo sapiens
Source: KEA3, The Kinase Library library
Content: substrates predicted from peptide-array kinase motifs

Predicted substrates (74):
- ABCC2 (ATP binding cassette subfamily C member 2)
- ANKRD26 (ankyrin repeat domain 26)
- ARAP3 (ArfGAP with RhoGAP domain, ankyrin repeat and PH domain 3)
- ARHGEF15 (Rho guanine nucleotide exchange factor 15)
- ARHGEF2 (Rho/Rac guanine nucleotide exchange factor 2)
- ATL1 (atlastin GTPase 1)
- CAT (catalase)
- CD226 (CD226 molecule)
- CDK1 (cyclin dependent kinase 1)
- CDK11A (cyclin dependent kinase 11A)
- CDK11B (cyclin dependent kinase 11B)
- CDK2 (cyclin dependent kinase 2)
- CDK3 (cyclin dependent kinase 3)
- CDK5 (cyclin dependent kinase 5)
- CHERP (calcium homeostasis endoplasmic reticulum protein)
- CSNK2A2 (casein kinase 2 alpha 2)
- CYP19A1 (cytochrome P450 family 19 subfamily A member 1)
- DAB1 (DAB adaptor protein 1)
- DAPP1 (dual adaptor of phosphotyrosine and 3-phosphoinositides 1)
- EIF4A1 (eukaryotic translation initiation factor 4A1)
- EIF4A3 (eukaryotic translation initiation factor 4A3)
- EPHA7 (EPH receptor A7)
- EXPH5 (exophilin 5)
- FAT2 (FAT atypical cadherin 2)
- FCRL4 (Fc receptor like 4)
- FHIT (fragile histidine triad diadenosine triphosphatase)
- FHOD1 (formin homology 2 domain containing 1)
- GRK2 (G protein-coupled receptor kinase 2)
- HEXIM1 (HEXIM P-TEFb complex subunit 1)
- HNRNPF (heterogeneous nuclear ribonucleoprotein F)
- HNRNPH1 (heterogeneous nuclear ribonucleoprotein H1)
- HSP90AA1 (heat shock protein 90 alpha family class A member 1)
- INPP5D (inositol polyphosphate-5-phosphatase D)
- LANCL1 (LanC like glutathione S-transferase 1)
- LILRB1 (leukocyte immunoglobulin like receptor B1)
- LILRB2 (leukocyte immunoglobulin like receptor B2)
- LIME1 (Lck interacting transmembrane adaptor 1)
- LSM14B (LSM family member 14B)
- MAGI1 (membrane associated guanylate kinase, WW and PDZ domain containing 1)
- MFAP1 (microfibril associated protein 1)
- NDFIP2 (Nedd4 family interacting protein 2)
- NYAP2 (neuronal tyrosine-phosphorylated phosphoinositide-3-kinase adaptor 2)
- OSBPL11 (oxysterol binding protein like 11)
- P3R3URF-PIK3R3 (P3R3URF-PIK3R3 readthrough)
- PAFAH1B1 (platelet activating factor acetylhydrolase 1b regulatory subunit 1)
- PALMD (palmdelphin)
- PI4KA (phosphatidylinositol 4-kinase alpha)
- PIEZO1 (piezo type mechanosensitive ion channel component 1 (Er blood group))
- PIK3R1 (phosphoinositide-3-kinase regulatory subunit 1)
- PIK3R2 (phosphoinositide-3-kinase regulatory subunit 2)
- PIK3R3 (phosphoinositide-3-kinase regulatory subunit 3)
- PLEC (plectin)
- PLXNB1 (plexin B1)
- PPBP (pro-platelet basic protein)
- PPP1R12A (protein phosphatase 1 regulatory subunit 12A)
- PTK2B (protein tyrosine kinase 2 beta)
- PTPN6 (protein tyrosine phosphatase non-receptor type 6)
- PTPRT (protein tyrosine phosphatase receptor type T)
- RABGAP1L (RAB GTPase activating protein 1 like)
- RPL4 (ribosomal protein L4)
- SIT1 (signaling threshold regulating transmembrane adaptor 1)
- SKAP1 (src kinase associated phosphoprotein 1)
- SKAP2 (src kinase associated phosphoprotein 2)
- SMG8 (SMG8 nonsense mediated mRNA decay factor)
- SNRNP70 (small nuclear ribonucleoprotein U1 subunit 70)
- SON (SON DNA and RNA binding protein)
- SYNE2 (spectrin repeat containing nuclear envelope protein 2)
- TEX2 (testis expressed 2)
- TLR4 (toll like receptor 4)
- U2SURP (U2 snRNP associated SURP domain containing)
- VAV1 (vav guanine nucleotide exchange factor 1)
- VAV2 (vav guanine nucleotide exchange factor 2)
- VAV3 (vav guanine nucleotide exchange factor 3)
- ZCCHC3 (zinc finger CCHC-type containing 3)

Kinase: LYN (LYN proto-oncogene, Src family tyrosine kinase)
